microRNA set: cellular response to antibiotic
Species: Mus musculus
Database: miEAA, miRPathDB GO Biological process mature

microRNAs (2):
mmu-miR-142a-5p mmu-miR-186-5p
